microRNA set: HLA-A specific inhibitory MHC class I receptor activity (GO:0030107)
Species: Homo sapiens
Database: miEAA, GO Annotations indirect mature

microRNAs (18):
hsa-miR-3941 hsa-miR-4775 hsa-miR-335-3p hsa-miR-603 hsa-miR-377-3p hsa-miR-3662 hsa-miR-1252-3p hsa-miR-6088 hsa-miR-362-3p hsa-miR-190a-3p hsa-miR-4770 hsa-miR-4789-5p hsa-miR-8485 hsa-miR-4789-3p hsa-miR-4708-5p hsa-miR-5011-5p hsa-miR-143-3p hsa-miR-329-3p
